Organism: Rattus norvegicus
Source: Alliance of Genome Resources disease annotations
Evidence codes: IDA direct assay

Associated genes (1):
- Il6 (interleukin 6): implicated, IDA PMID:27106269

Disease: eclampsia
A pre-eclampsia characterized by the presence of seizures.
Identifier: DOID:13593
Synonyms: eclampsia in puerperium; eclampsias; postpartum eclampsia
Parent terms: is a pre-eclampsia
